Organism: Mus musculus
Source: miEAA, miRWalk GO mature

microRNAs (7):
- mmu-miR-15a-5p
- mmu-miR-181a-5p
- mmu-miR-223-3p
- mmu-miR-24-3p
- mmu-miR-340-5p
- mmu-miR-34b-5p
- mmu-miR-362-5p

microRNA set: GO0006662 glycerol ether metabolic process
